Organism: Homo sapiens
Source: HGNC gene groups

Members (4):
SLC23A2, SLC23A1, SLC23A4P, SLC23A3

Gene group: Solute carrier family 23 (SLC23)
References: PMID:23506882.
Identifier: HGNC group 2174
Parent terms: subgroup of Solute carrier families (SLC)
